Organism: Homo sapiens
Source: Enrichr library Tabula Sapiens
Set type: marker genes of a cell type
Resource: https://tabula-sapiens-portal.ds.czbiohub.org/

Genes (100):
- ACTG1 (actin gamma 1)
- ATP5F1E (ATP synthase F1 subunit epsilon)
- B2M (beta-2-microglobulin)
- BTG1 (BTG anti-proliferation factor 1)
- CEBPB (CCAAT enhancer binding protein beta)
- COTL1 (coactosin like F-actin binding protein 1)
- CST3 (cystatin C)
- CTSS (cathepsin S)
- CXCL2 (C-X-C motif chemokine ligand 2)
- CXCL8 (C-X-C motif chemokine ligand 8)
- CYBA (cytochrome b-245 alpha chain)
- EEF1A1 (eukaryotic translation elongation factor 1 alpha 1)
- EIF1 (eukaryotic translation initiation factor 1)
- EREG (epiregulin)
- FAU (FAU ubiquitin like and ribosomal protein S30 fusion)
- FCER1G (Fc epsilon receptor Ig)
- FTH1 (ferritin heavy chain 1)
- FTL (ferritin light chain)
- G0S2 (G0/G1 switch 2)
- GAPDH (glyceraldehyde-3-phosphate dehydrogenase)
- H3-3A (H3.3 histone A)
- H3-3B (H3.3 histone B)
- HLA-B (major histocompatibility complex, class I, B)
- HLA-DRA (major histocompatibility complex, class II, DR alpha)
- IL1B (interleukin 1 beta)
- JUND (JunD proto-oncogene, AP-1 transcription factor subunit)
- LGALS1 (galectin 1)
- LYZ (lysozyme)
- MT-ATP6 (mitochondrially encoded ATP synthase 6)
- MT-CO1 (mitochondrially encoded cytochrome c oxidase I)
- MT-CO2 (mitochondrially encoded cytochrome c oxidase II)
- MT-CO3 (mitochondrially encoded cytochrome c oxidase III)
- MT-CYB (mitochondrially encoded cytochrome b)
- MT-ND1 (mitochondrially encoded NADH dehydrogenase 1)
- MT-ND2 (mitochondrially encoded NADH dehydrogenase 2)
- MT-ND3 (mitochondrially encoded NADH dehydrogenase 3)
- MT-ND4 (mitochondrially encoded NADH dehydrogenase 4)
- MT-ND5 (mitochondrially encoded NADH dehydrogenase 5)
- NACA (nascent polypeptide associated complex subunit alpha)
- NAMPT (nicotinamide phosphoribosyltransferase)
- NFKBIA (NFKB inhibitor alpha)
- OAZ1 (ornithine decarboxylase antizyme 1)
- PABPC1 (poly(A) binding protein cytoplasmic 1)
- PLAUR (plasminogen activator, urokinase receptor)
- PTMA (prothymosin alpha)
- RPL11 (ribosomal protein L11)
- RPL12 (ribosomal protein L12)
- RPL15 (ribosomal protein L15)
- RPL18A (ribosomal protein L18a)
- RPL19 (ribosomal protein L19)
- RPL21 (ribosomal protein L21)
- RPL26 (ribosomal protein L26)
- RPL28 (ribosomal protein L28)
- RPL30 (ribosomal protein L30)
- RPL32 (ribosomal protein L32)
- RPL34 (ribosomal protein L34)
- RPL37 (ribosomal protein L37)
- RPL39 (ribosomal protein L39)
- RPL41 (ribosomal protein L41)
- RPL6 (ribosomal protein L6)
- RPL9 (ribosomal protein L9)
- RPLP1 (ribosomal protein lateral stalk subunit P1)
- RPLP2 (ribosomal protein lateral stalk subunit P2)
- RPS11 (ribosomal protein S11)
- RPS13 (ribosomal protein S13)
- RPS14 (ribosomal protein S14)
- RPS15 (ribosomal protein S15)
- RPS15A (ribosomal protein S15a)
- RPS18 (ribosomal protein S18)
- RPS19 (ribosomal protein S19)
- RPS2 (ribosomal protein S2)
- RPS23 (ribosomal protein S23)
- RPS24 (ribosomal protein S24)
- RPS27 (ribosomal protein S27)
- RPS27A (ribosomal protein S27a)
- RPS28 (ribosomal protein S28)
- RPS3A (ribosomal protein S3A)
- RPS4X (ribosomal protein S4 X-linked)
- RPS6 (ribosomal protein S6)
- RPS7 (ribosomal protein S7)
- RPS8 (ribosomal protein S8)
- S100A10 (S100 calcium binding protein A10)
- S100A11 (S100 calcium binding protein A11)
- S100A12 (S100 calcium binding protein A12)
- S100A4 (S100 calcium binding protein A4)
- S100A6 (S100 calcium binding protein A6)
- S100A8 (S100 calcium binding protein A8)
- S100A9 (S100 calcium binding protein A9)
- SH3BGRL3 (SH3 domain binding glutamate rich protein like 3)
- SOD2 (superoxide dismutase 2)
- SRGN (serglycin)
- THBS1 (thrombospondin 1)
- TIMP1 (TIMP metallopeptidase inhibitor 1)
- TMSB10 (thymosin beta 10)
- TMSB4X (thymosin beta 4 X-linked)
- TPT1 (tumor protein, translationally-controlled 1)
- UBA52 (ubiquitin A-52 residue ribosomal protein fusion product 1)
- VCAN (versican)
- VIM (vimentin)
- ZFP36 (ZFP36 zinc finger CCCH-type)

Set: Liver-monocyte
